Organism: Homo sapiens
Source: miEAA, NPInter mature

microRNAs (3):
hsa-miR-151a-3p, hsa-miR-151b, hsa-miR-3064-3p

microRNA set: RP11-727A23.7
